Organism: Homo sapiens
Source: Harmonizome dataset ENCODE Transcription Factor Binding Site Profiles
Set type: transcription factor binding site profile
Association: gene-transcription factor binding site profile associations by binding of transcription factor near transcription start site of gene in cell line
Measurement: transcription factor DNA-binding by ChIP-seq

Genes (2292):
A2ML1, AAA1, AAAS, AADAT, AARS2, ABCA15P, ABCA17P, ABCA2, ABCA3, ABCB10, ABCD4, ABLIM3, ABR, ABT1, ABTB2, ACAD10, ACBD4, ACHE, ACKR3, ACOT1, ACSM1, ACSS2, ACTB, ACTR1B, ACY1,
ADAM15, ADAMTS16, ADAMTS17, ADAMTS7, ADAMTSL2, ADAMTSL5, ADCY4, ADCY5, ADGRB2, ADIRF, ADNP, ADPRS, ADRA1B, ADRA1D, ADRA2A, ADRB3, ADRM1, ADSS1, AFP, AFTPH, AGAP2, AGBL2, AGBL3, AGFG1, AGO1,
AGO2, AHCY, AHCYL1, AHSA1, AHSG, AIPL1, AJUBA, AKR1B15, ALAD, ALCAM, ALDH1A2, ALDH3B1, ALDH7A1, ALG1L1P, ALG3, ALG5, ALK, ALKBH2, AMPH, AMZ1, ANGEL1, ANKK1, ANKLE1, ANKMY1, ANKRD13B,
ANKRD17, ANKRD18A, ANKRD18DP, ANKRD2, ANKRD20A5P, ANKRD36, ANKRD36B, ANKRD39, ANKRD53, ANKRD6, ANTXR1, ANXA2P2, ANXA2R, ANXA3, AOC2, AP3M2, AP4B1, AP4E1, AP5S1, APBA1, APBB2, API5, APLN, APMAP, APOA1,
APOA5, APOB, APOBEC1, APOBEC3B, APOE, APOL5, APOO, AQP7, ARF5, ARFGAP2, ARG2, ARHGAP22, ARHGAP27, ARHGAP4, ARHGAP42, ARHGEF12, ARHGEF16, ARHGEF17, ARHGEF40, ARK2N, ARL2, ARL2-SNX15, ARL4A, ARL5C, ARL6IP6,
ARL8B, ARMC12, ARMC5, ARPC3, ARRB2, ARRDC3, ART4, ARTN, ASB6, ASB9P1, ASF1A, ASF1B, ASGR1, ASIC1, ASNSD1, ASTL, ATF1, ATF7IP, ATG101, ATG13, ATG16L1, ATG16L2, ATL1, ATMIN, ATN1,
ATOSB, ATP1B3, ATP2B4, ATP5MC2, ATP5MJ, ATP6V0CP3, ATP6V0D1, ATP6V0E1, ATP6V1A, ATP6V1G2, ATP8B2, ATXN1, ATXN7L3B, AURKAIP1, AVIL, AVPR1A, AZGP1P1, B3GALT6, B3GAT2, B3GLCT, B4GALNT1, B4GALT4, B4GALT6, BAIAP2L1, BARX2,
BASP1, BASP1-AS1, BATF2, BATF3, BAZ2A, BBS10, BCAS4, BCL2L1, BCL2L14, BCL6B, BCO2, BCR, BCRP2, BCS1L, BDH2, BECN1, BEND6, BEST4, BHLHE41, BHMT, BICDL2, BICDL3P, BIVM, BLCAP, BLTP2,
BLVRB, BMP1, BNIP1, BNIP2, BOLA3, BOLA3-DT, BPI, BRAP, BRD8, BRF2, BRS3, BTBD17, BTBD18, BTC, BTF3, BTG1, C10orf120, C11orf24, C11orf86, C12orf42, C12orf56, C12orf57, C15orf40, C16orf86, C19orf12,
C1orf115, C1orf220, C1orf52, C1QBP, C1QC, C1QL4, C1R, C1RL, C1RL-AS1, C1S, C20orf203, C3orf18, C3orf36, C3orf49, C6orf89, C8G, C9orf163, CA11, CA14, CAB39, CABLES2, CACNA1S, CACNB3, CACYBP, CALB1,
CALB2, CALCB, CALHM5, CAMK2D, CAMLG, CAMTA2, CAPN1, CARM1, CARMIL1, CARMIL2, CASKIN1, CASKIN2, CASP10, CASP7, CASP8, CATIP, CATSPERG, CATSPERZ, CBL, CBX6, CCBE1, CCDC124, CCDC142, CCDC144A, CCDC144BP,
CCDC144CP, CCDC149, CCDC171, CCDC175, CCDC184, CCDC43, CCDC59, CCDC6, CCDC71L, CCDC73, CCDC83, CCDC85A, CCDC85B, CCDC87, CCDC88C, CCDC97, CCER1, CCL1, CCL27, CCN1, CCN2, CCN3, CCNB2, CCPG1, CCR1,
CCR10, CCR5, CCS, CCT2, CD14, CD160, CD164, CD1B, CD209, CD274, CD276, CD300LB, CD300LG, CD6, CD80, CD8A, CDAN1, CDC20B, CDC34, CDC37, CDC40, CDC42EP2, CDC73, CDH1, CDH22,
CDH24, CDK14, CDK17, CDK3, CDK5RAP3, CDK9, CDKL4, CDKN2B, CDON, CDRT15P3, CDS2, CEACAM1, CEACAM5, CEACAM8, CEBPB, CEBPD, CEBPE, CELSR1, CEMIP, CEMIP2, CENPB, CENPN, CENPS, CENPS-CORT, CEP120,
CEP135, CEP70, CEP85, CERCAM, CERS1, CES3, CFAP126, CFAP157, CFAP210, CFAP276, CFAP299, CFAP52, CFAP77, CFLAR-AS1, CFP, CFTR, CGNL1, CHAF1A, CHD1L, CHD9, CHP1, CHPF, CHRNE, CHST13, CHST2,
CHST7, CIAO1, CIAO3, CIART, CILK1, CIMIP5, CITED4, CKB, CLCN3, CLDN1, CLDN2, CLEC11A, CLEC12B, CLPB, CLSTN2, CLTB, CLU, CLUL1, CMKLR1, CMTM3, CNEP1R1, CNIH1, CNNM2, CNOT11, CNTFR,
CNTNAP1, COBLL1, COG1, COG2, COIL, COL12A1, COL13A1, COL14A1, COL16A1, COL1A1, COL1A2, COL20A1, COL22A1, COL26A1, COL27A1, COL8A2, COL9A2, COMMD2, COMTD1, COPZ1, COX14, COX6A1, COXFA4L2, COXFA4L3, CPEB3,
CPED1, CPN2, CPNE2, CPNE4, CPNE7, CPNE8, CPS1-IT1, CPZ, CRABP2, CRACR2A, CRB2, CRBN, CREB3L2, CREB5, CRELD1, CREM, CRH, CRIM1, CRIP1, CRY1, CRYM, CRYZ, CSF3, CSHL1, CSNK1A1,
CSNK1G1, CST9, CT45A1, CT45A6, CT62, CTCF, CTCFL, CTHRC1, CTNNA3, CTSO, CTTNBP2NL, CTXN1, CXCL1, CXCL12, CXorf58, CYB561D1, CYB5R1, CYC1, CYP1B1, CYP27B1, CYP46A1, CYREN, DACT3, DAGLA, DAPK2,
DCLK3, DCLRE1B, DCTN1, DCTN6, DCTPP1, DDX11L10, DDX11L2, DDX18, DDX23, DDX27, DDX47, DEAF1, DECR1, DEF6, DEFB121, DENND1C, DENND2C, DENND4B, DENR, DEPTOR, DGKA, DHRS13, DHRS3, DHRS4L1, DHX8,
DIAPH1, DIP2B, DIPK1A, DIRC3, DKK1, DLK2, DLL4, DLX2, DMAC2, DMTN, DNAAF2, DNAAF3, DNAH7, DNAJB2, DNAJC11, DNAJC22, DNASE1, DNER, DNLZ, DNM2, DNMT3A, DOC2GP, DOCK5, DOCK6, DOK2,
DOP1A, DPAGT1, DPP3, DPYSL5, DRC12, DRC2, DRD1, DRD3, DTL, DTWD2, DTX4, DUSP1, DUSP11, DUSP16, DUSP23, DVL1, DYNLL2, DYRK3, EARS2, ECE2, ECEL1P2, ECHDC2, EDAR, EDEM2, EDN1,
EEF1D, EEF2, EEF2K, EEIG2, EFCAB10, EFHD1, EFNA4, EFNB1, EFNB2, EGR1, EGR2, EHBP1L1, EHD2, EID2B, EIF1B, EIF2D, EIF2S3, EIF3F, EIF3G, ELAPOR1, ELAVL3, ELF3, ELF5, ELFN1, ELFN2,
ELK4, ELL3, ELMO3, ELN, ELOA2, ELOF1, ELOVL4, EML3, EMP2, ENC1, ENKD1, ENOSF1, ENOX1, ENTREP2, EOMES, EPB41L4A, EPB41L4A-AS1, EPB41L4B, EPC1, EPGN, EPHA1, EPHA4, EPHB1, EPHB3, EPHB6,
EPHX1, EPOR, EPPIN, EPPIN-WFDC6, ERBB2, ERBB3, ERCC4, ERCC5, ERLIN2, ERMN, ESAM, ESPN, ESRP1, ESRRA, ESS2, ESYT1, EVI5L, EXD1, EXOG, EXOSC8, EXT2, F10, F13B, F5, FADS1,
FAF2, FAM133B, FAM167A, FAM167B, FAM177B, FAM184A, FAM194C, FAM201A, FAM217B, FAM220A, FAM225A, FAM225B, FAM229B, FAM241B, FAM50B, FAM53B, FAM66C, FAM89B, FATE1, FBXO34, FBXO43, FBXO7, FBXW5, FCHSD2, FCSK,
FDPS, FEM1A, FERMT3, FES, FFAR1, FGF1, FGF18, FGF19, FGF7, FGF8, FGFBP2, FGFBP3, FGFR1, FHIP2A, FHOD3, FIBCD1, FIBP, FIGLA, FIMP1, FITM2, FJX1, FKBP7, FLJ25758, FLJ33534, FLJ45513,
FLNA, FLNB, FLRT3, FLT3LG, FLVCR2, FMNL3, FMO4, FNDC5, FNDC8, FNTB, FOXA1, FOXA2, FOXD2, FOXS1, FRAS1, FRG1, FRMD3, FRS2, FRS3, FRYL, FSTL4, FTSJ1, FUCA1, FUCA2, FXN,
FXR2, FXYD3, FXYD7, FYB2, GAD1, GADD45B, GADD45G, GALK1, GALNS, GALNT12, GALNT13, GALNT14, GALNT16, GALNT4, GALT, GAREM2, GASK1B, GATAD1, GBA1LP, GBA3, GBX1, GCG, GCH1, GCLM, GDF1,
GDF5, GDPD2, GFER, GFI1B, GFM1, GGA1, GGT7, GH1, GH2, GHRLOS, GINS4, GIPC3, GJC1, GJC3, GJD3, GLB1L2, GLCE, GLI1, GLIPR1L1, GLIS2, GLOD5, GLRA2, GLTPD2, GMIP, GNA14,
GNAI1, GNAT1, GNPDA1, GOLT1A, GORASP2, GOSR1, GPATCH4, GPER1, GPR108, GPR142, GPR156, GPR160, GPR3, GPR35, GPR37L1, GPRC5B, GPRIN1, GPX8, GRAMD1C, GRB2, GRIK2, GRIK4, GRIN2A, GRIN3B, GRK5,
GRM8, GRN, GRPR, GRWD1, GSDMB, GSE1, GSS, GSTA4, GUCY2EP, GUSBP4, GUSBP5, H19, H2AC25, H2AZ1, H3P6, HAO2, HAPLN1, HAPLN2, HAPLN3, HARBI1, HAS2, HAS3, HAUS7, HAX1, HBQ1,
HCN2, HCRTR1, HDAC10, HDDC3, HDHD5, HEBP2, HEPACAM2, HERC5, HES3, HES4, HEXIM1, HEYL, HGFAC, HGSNAT, HIBCH, HIC1, HIF1AN, HINT3, HIPK2, HM13, HMGB3P1, HNF1A-AS1, HNRNPUL1, HOOK2, HOXA10,
HOXA10-HOXA9, HOXC10, HPCA, HPD, HPX, HRK, HROB, HS3ST3B1, HS3ST5, HSD17B10, HSD17B14, HSD17B6, HSD3B7, HTR1A, HTR3B, HYAL2, ICAM1, IDE, IDH1, IDUA, IFNG, IFT22, IFT38, IFT46, IGBP1,
IGF2, IGFBP3, IGFBP5, IGFBP6, IGSF11, IL12A, IL12B, IL19, IL20, IL27, IL36R, IL6, IL6R, IMP3, ING5, INKA1, INPP4B, INPP5K, INSL6, INSR, INSRR, INSYN2B, INTS1, INTS7, IPO13,
IPO9, IQCN, IQGAP2, IRF4, IRF9, IRGM, IRGQ, IRX6, ISCU, ISG20L2, ISLR2, ISY1, ISY1-RAB43, ITFG2, ITGA1, ITGA10, ITLN2, ITPRIPL2, JADE1, JADE3, JAG1, KAT5, KATNBL1, KAZALD1, KBTBD13,
KCNA2, KCNA7, KCNB1, KCND1, KCND2, KCNE1, KCNE2, KCNG3, KCNH1, KCNH4, KCNJ8, KCNK13, KCNK15, KCNK5, KCNK7, KCNQ3, KCNT1, KCTD15, KCTD6, KDELR1, KDM3B, KDM7A, KEL, KHK, KHNYN,
KIAA1549L, KIAA1671, KIF14, KIF1B, KIF20A, KIF26A, KIF26B, KIF27, KIFC2, KIRREL1, KISS1R, KLC2, KLHDC10, KLHDC8B, KLHDC9, KLHL22, KLHL30, KLK10, KLKP1, KMO, KMT2D, KRABD3, KRT82, KRT8P41, KRTAP5-10,
KRTAP5-5, KRTCAP2, KRTCAP3, LACTB2, LAMC3, LCE1F, LCOR, LDAF1, LEMD1, LENG9, LETM2, LETMD1, LGI4, LGR6, LHFPL7, LIMD1, LIMK2, LINC00229, LINC00254, LINC00466, LINC00475, LINC00518, LINC00574, LINC01011, LINC01600,
LINC01963, LINC02210, LINC02716, LINC02875, LINC02908, LINGO1, LIX1, LMO1, LMOD3, LMTK2, LOC100128076, LOC100130987, LOC100131655, LOC100132111, LOC100132356, LOC100133286, LOC100192426, LOC100268168, LOC100499194, LOC100505478, LOC100505549, LOC100505622, LOC100505658, LOC100505666, LOC100505978,
LOC100506474, LOC100507140, LOC100507194, LOC100507373, LOC100507501, LOC100507577, LOC100507600, LOC100652770, LOC113230, LOC150776, LOC153684, LOC154449, LOC256880, LOC283194, LOC283335, LOC283731, LOC284009, LOC284632, LOC284837, LOC284950, LOC285626, LOC285847, LOC286190, LOC339593, LOC344967,
LOC401463, LOC440117, LOC63930, LOC646938, LOC648691, LOC653486, LOC727710, LOC727896, LOC728084, LOC729609, LOC730101, LOC730668, LOXHD1, LOXL1, LPA, LPCAT3, LPCAT4, LPIN3, LPXN, LRCH1, LRFN2, LRIG2, LRP10, LRP11, LRP4,
LRRC37A3, LRRC3C, LRRC71, LRRK1, LRRN3, LRRTM3, LSM11, LSM4, LSMEM1, LTB4R2, LTBP1, LTBP2, LXN, LYL1, LYN, LYPD6, LYSMD3, LYST, LZIC, LZTS2, M1AP, MACF1, MADCAM1, MADD, MAFA,
MAFB, MAML2, MAN1A1, MAN2A1, MAN2A2, MAN2C1, MAP1LC3C, MAP2, MAP2K7, MAP3K4, MAP3K5, MAP4K5, MAP6D1, MAP7, MAPK14, MAPK1IP1L, MAPK9, MAPKBP1, MARCHF2, MARCHF5, MARCHF9, MARCKSL1, MARK2, MATCAP1, MATN2,
MATN4, MB, MBD2, MBOAT4, MC3R, MC5R, MCM10, MEAK7, MECOM, MED13, MED23, MED4, MEGF11, MEGF8, MELTF-AS1, MERTK, MEST, MET, METAP1, METTL25, METTL5, MEX3B, MGARP, MGAT5B, MGC12916,
MGRN1, MICAL2, MIEN1, MINDY1, MIPEP, MIR100HG, MIR101-1, MIR1181, MIR1224, MIR1225, MIR124-3, MIR1243, MIR1245A, MIR1245B, MIR1252, MIR1260B, MIR129-1, MIR130A, MIR1322, MIR138-1, MIR141, MIR143, MIR145, MIR148B, MIR153-1,
MIR184, MIR1908, MIR1915, MIR1915HG, MIR193A, MIR200C, MIR202, MIR22, MIR26A1, MIR2861, MIR29A, MIR3128, MIR3130-1, MIR3130-2, MIR3131, MIR3158-1, MIR3158-2, MIR3167, MIR3185, MIR320B1, MIR33B, MIR3613, MIR3654, MIR3663, MIR3678,
MIR3684, MIR375, MIR3913-1, MIR3913-2, MIR3925, MIR3960, MIR4253, MIR4262, MIR4291, MIR4322, MIR4323, MIR4324, MIR4439, MIR4443, MIR449A, MIR449B, MIR449C, MIR4500HG, MIR4505, MIR4514, MIR4645, MIR4652, MIR4664, MIR4672, MIR4677,
MIR4687, MIR4695, MIR4709, MIR4724, MIR4739, MIR4740, MIR4757, MIR4761, MIR4782, MIR4784, MIR548A2, MIR548W, MIR567, MIR589, MIR601, MIR614, MIR615, MIR630, MIR638, MIR646HG, MIR708, MIR759, MIR769, MIR770, MIR92B,
MIS18BP1, MISO1, MITD1, MLF2, MMP10, MMP16, MND1, MOB3B, MORC2-AS1, MORC4, MORF4L2, MORN3, MPC1, MPV17, MPZL1, MRGPRF, MRGPRG, MRGPRG-AS1, MRGPRX4, MRM1, MRPL17, MRPL30, MRPL34, MRPL38, MRPL39,
MRPL4, MRPL41, MRPL42, MRPS12, MRPS33, MS4A15, MS4A6E, MS4A8, MT1DP, MT1IP, MTERF1, MTF2, MTFR1, MTFR1L, MTMR6, MTX1, MUC1, MUCL1, MVP, MX2, MXI1, MYC, MYCL, MYCN, MYCNOS,
MYEOV, MYH7B, MYL12A, MYL9, MYLIP, MYLK4, MYO10, MYO18A, MYO1B, MYO1D, MYO1F, MYO7A, MYOCD, MYOF, MYOM3, MYRF, MZT2A, MZT2B, N4BP2, N4BP2L2, NAA50, NABP2, NAE1, NANOS2, NBN,
NCBP3, NCEH1, NCKIPSD, NCOA4, NCOA7, NCOR2, NDST3, NDUFA6, NDUFAB1, NDUFAF4, NDUFAF6, NDUFB6, NECAB2, NECAP2, NECTIN1, NECTIN2, NEDD4L, NEK1, NEK5, NEK7, NEK8, NEMF, NES, NETO2, NEURL1B,
NEURL3, NFASC, NFATC2, NFATC4, NFIB, NFKB2, NFKBIL1, NHEJ1, NIPAL1, NIPAL3, NKAIN2, NKD2, NLE1, NLRX1, NME1, NME1-NME2, NME9, NMNAT1, NMUR1, NOB1, NOC3L, NOG, NOL11, NOL4L, NOL9,
NOP10, NOP53, NOTUM, NPBWR1, NPDC1, NPFF, NPPA-AS1, NPPC, NPR1, NPR2, NPR3, NPTX1, NPY1R, NQO2, NR2F2, NR4A1, NR6A1, NRF1, NRG2, NRN1L, NRP1, NRTN, NRXN2, NSFL1C, NSG1,
NSG2, NSMCE4A, NT5C, NT5C1A, NTMT1, NTRK2, NTS, NUDT15, NUDT17, NUDT8, NUGGC, NXN, NYAP1, OC90, ODAD1, ODR4, OLFML2A, OLFML3, OMA1, OPN5, OPTN, OR2A14, OR2L13, OR4S1, ORAI1,
ORC2, ORC6, OSBPL3, OSGEPL1, OTOP2, OTUD3, OXR1, OXT, OXTR, P2RX4, P2RY11, P2RY13, P4HTM, PABPC1L, PACS1, PADI6, PAFAH2, PAIP1, PAIP2, PAK6, PAPPA, PARM1, PARP14, PARP3, PATZ1,
PAX2, PAX9, PAXIP1, PCBD2, PCBP2, PCDH1, PCDH12, PCDHA10, PCDHA11, PCDHA12, PCDHA13, PCDHA5, PCDHA7, PCDHA8, PCDHAC1, PCDHB10, PCDHB11, PCDHB13, PCDHB14, PCDHB7, PCDHB9, PCDHGA1, PCDHGA10, PCDHGA11, PCDHGA12,
PCDHGA2, PCDHGA4, PCDHGA6, PCDHGA8, PCDHGA9, PCDHGB1, PCDHGB2, PCDHGB7, PCGEM1, PCNA, PCNP, PCNX1, PCOTH, PCP4, PDE11A, PDE4A, PDE5A, PDGFRA, PDGFRL, PDK2, PDRG1, PDS5A, PDZD9, PEAR1, PELO,
PENK, PES1, PEX10, PEX26, PEX5, PFDN4, PFKFB4, PGAP3, PGBD2, PGCKA1, PGLYRP2, PHACTR4, PHAX, PHF7, PHKG1, PHLDA2, PHLPP1, PHOSPHO2, PHOSPHO2-KLHL23, PIEZO1, PIGC, PIGH, PIGO, PIGV, PIK3AP1,
PIK3CA, PIM2, PINK1, PINX1, PIR, PITPNC1, PITPNM1, PKHD1, PKN1, PKN3, PLA2G4D, PLAC9, PLCB1, PLCD3, PLCL1, PLCL2, PLEC, PLEKHA3, PLEKHA6, PLEKHG2, PLEKHG4, PLK1, PLK2, PLPP3, PLPP6,
PLRG1, PLXDC1, PLXNA2, PLXNB3, PMPCB, PNPLA7, POC1B, POC1B-GALNT4, POGLUT2, POLDIP3, POLI, POLQ, POLR1F, POLR2C, POLR2J4, POLR3A, POLR3B, POLR3E, POLR3H, POMK, POP7, POU2F2, POU2F3, PPARD, PPFIBP2,
PPIF, PPIL4, PPL, PPM1D, PPM1F, PPM1G, PPM1J, PPP1CB, PPP1R3B, PPP2CB, PPP2R5E, PPP4R2, PPP5C, PPP6R2, PPRC1, PPY, PRAC2, PRAME, PRDM1, PRDM16, PRDM8, PRDX5, PREP, PRICKLE1, PRICKLE4,
PRIM2, PRKAB1, PRKAB2, PRMT1, PRMT3, PRMT5, PRND, PRNT, PROKR1, PRPF18, PRPF40A, PRPF6, PRPH, PRSS23, PRSS30P, PRSS35, PRSS48, PRSS50, PRSS56, PRUNE1, PSD3, PSG10P, PSG11, PSG6, PSG9,
PSMC3IP, PSMD1, PSMD11, PSMD3, PSMD6, PSMD9, PSMF1, PSMG2, PSORS1C2, PSTPIP2, PTDSS2, PTGR1, PTP4A2, PTPN6, PTPRA, PTPRCAP, PTPRE, PTPRF, PUM2, PVRIG, PXDN, PXK, PXN, QDPR, QPCTL,
QRFP, QTRT1, R3HCC1, RAB13, RAB27A, RAB2B, RABAC1, RAC3, RAD51D, RAD51L3-RFFL, RAD52, RADIL, RALGDS, RAMP1, RAP2C, RAPGEF3, RARS1, RASD1, RASGEF1A, RASGRP1, RASIP1, RASSF5, RAVER2, RBBP5, RBIS,
RBM15B, RBM17, RBM45, RBM46, RBM4B, RBPJL, RCAN2, RDH5, REPS1, RERG, REV1, REX1BD, REXO1, RFFL, RFPL3, RGL2, RGMA, RGMB, RGPD5, RGPD8, RGS10, RGS20, RGS3, RGS4, RGS9,
RHCG, RHOC, RHOF, RHOG, RHOQ, RIGI, RILP, RIPK4, RIPOR3, RNASE7, RND3, RNF126, RNF146, RNF207, RNF215, RNF216, RNF216P1, RNF224, RNF24, RNF43, RNF7, ROBO3, ROCK1P1, ROM1, ROR1,
RP9, RPGR, RPL10A, RPL11, RPL18A, RPL26, RPL26L1, RPL27, RPL32, RPL32P3, RPL36, RPL6, RPLP0, RPP14, RPP25L, RPRM, RPS17, RPS20, RPS26, RPS29, RRAGA, RRAGB, RRH, RRM2, RRP9,
RRS1, RSAD1, RSKR, RSPH6A, RTCB, RTL9, RTN4RL1, RTP3, RUFY4, RUSC1-AS1, RUSC2, RWDD3, RXFP3, S100A14, SAA3P, SACK1H, SAMD10, SAMD5, SARS2, SAT1, SATB2, SAXO5, SBF1, SCAF11, SCAI,
SCAND1, SCAP, SCARA5, SCARNA2, SCARNA20, SCGB1C1, SCGB2A1, SCGB2A2, SCN2A, SCN3A, SCN5A, SCNN1G, SCRN2, SCUBE2, SDC1, SDF2L1, SDF4, SDK1, SEC13, SEC14L1, SEC31B, SEC61A2, SECISBP2, SELENOM, SELENON,
SELL, SEMA3C, SEMA5B, SEMA6A, SEMA6B, SENP3, SENP3-EIF4A1, SEPT5-GP1BB, SERF2, SERPINA7, SERPINE2, SF3A3, SFR1, SFRP4, SFTPA2, SGPL1, SH2D3A, SH2D4B, SH3GL1, SH3GLB1, SH3GLB2, SH3KBP1, SH3RF3, SHB, SHBG,
SHROOM1, SIGLECL1, SIK2, SIRT4, SIX5, SLC11A2, SLC12A9, SLC14A1, SLC14A2, SLC16A14, SLC18A1, SLC18B1, SLC22A11, SLC22A8, SLC23A3, SLC25A1, SLC25A22, SLC25A51, SLC26A2, SLC26A5, SLC26A6, SLC27A4, SLC29A3, SLC2A13, SLC2A4,
SLC2A8, SLC30A1, SLC30A5, SLC33A2, SLC35B1, SLC35E4, SLC36A1, SLC37A4, SLC39A14, SLC39A8, SLC43A2, SLC4A8, SLC4A9, SLC52A3, SLC5A10, SLC5A5, SLC60A2, SLC61A1, SLC6A17, SLC6A4, SLC7A2, SLC7A6, SLC7A7, SLC9A1, SLC9A4,
SLC9A7, SLC9C1, SLCO3A1, SLIT3, SMARCC2, SMARCD1, SMG7-AS1, SMIM12, SMIM29, SMIM5, SMIM8, SMNDC1, SMOC1, SMPD4, SMPDL3A, SMYD5, SNAI3, SNAPC4, SNAPC5, SNHG11, SNHG20, SNHG7, SNORA13, SNORA17A, SNORA17B,
SNORA24, SNORA37, SNORA71D, SNORA71E, SNORA7A, SNORD111B, SNORD124, SNORD126, SNORD139, SNORD1C, SNORD36A, SNORD36C, SNORD54, SNORD83A, SNRPD1, SNRPD2, SNRPE, SNTA1, SNX10, SNX18, SNX19, SOAT1, SOCS1, SOCS2, SOCS3,
SOD2, SOD3, SOFU1, SOHLH1, SORCS2, SORT1, SOST, SP1, SP9, SPACDR, SPAG1, SPATA20, SPDL1, SPECC1, SPEF1, SPEF2, SPEG, SPG11, SPHK1, SPINK7, SPMIP4, SPMIP8, SPOCD1, SPOCK1, SPP1,
SPR, SPRR1B, SPRYD7, SPTB, SRBD1, SRCIN1, SRGAP1, SRP9, SRRM3, SRRM4, SRXN1, SSBP1, SSH2, ST13P4, STAB2, STAG1, STAG2, STAM2, STAMBP, STARD10, STAT6, STBD1, STEAP1, STEAP1B, STIM1,
STK10, STK17A, STK26, STK3, STK32B, STPG1, STPG2, STRA13, STRA8, STUM, STX16, STX16-NPEPL1, STX3, STX8, STXBP3, STYK1, SUDS3, SULF2, SUN5, SUOX, SVIL, SVIP, SYNM, SYNPO2, SYT12,
SYT17, SYT8, TAF15, TAF1C, TAF6L, TAFA2, TAFA3, TAS1R1, TAS2R38, TASOR2, TBC1D10A, TBC1D14, TBC1D21, TBC1D4, TBC1D8, TBX1, TBX10, TBX6, TCAM1P, TCEAL1, TCF7L1, TCN2, TCP11, TCTN3, TDRD7,
TEDC1, TEKT4, TENT5A, TERC, TEX19, TEX261, TEX264, TEX55, TFAP2C, TFEB, TGFA, TGFB1, TGFB1I1, TGFB3, TGM2, TGM5, THBD, THBS1, THBS3, THRB, TIGD5, TIMCC, TIMM22, TIMM44, TINF2,
TIPARP, TIPARP-AS1, TIPE2, TLCD1, TLCD3B, TLCD4-RWDD3, TLE1, TLL2, TLN2, TLR1, TLR10, TLR3, TLR5, TLR6, TM4SF18, TM7SF2, TM7SF3, TMBIM6, TMC7, TMEM102, TMEM106C, TMEM109, TMEM114, TMEM121, TMEM127,
TMEM141, TMEM161A, TMEM167B, TMEM170A, TMEM179B, TMEM184A, TMEM221, TMEM266, TMEM267, TMEM272, TMEM31, TMEM51, TMEM51-AS1, TMEM63A, TMEM74B, TMEM80, TMEM82, TMEM92, TMEM95, TMPO, TMPRSS9, TMSB15A, TMSB15B, TMT1B, TMTC2,
TNFAIP3, TNFAIP8L2-SCNM1, TNFRSF10D, TNFRSF13C, TNFRSF14, TNFRSF21, TNNI2, TNNT2, TNNT3, TNR, TOMM22, TOMM40L, TOMM6, TONSL, TOR2A, TOX4, TP53, TP53I3, TPD52L1, TPGS1, TPH2, TPM4, TPR, TPTE2P1, TPTE2P6,
TRABD2A, TRAF6, TRAM1, TRAPPC2L, TRAPPC3, TREH, TREX1, TRIB2, TRIM13, TRIM46, TRIM5, TRIP10, TRIR, TRMO, TRMT112, TRPC3, TRPC4AP, TRPC7, TRPV2, TSC22D2, TSC22D3, TSEN54, TSFM, TSHR, TSLIG3C,
TSPAN15, TSPAN6, TTC19, TTC21B, TTC22, TTC31, TTC33, TTC5, TTC9B, TTLL1, TTLL11, TTLL4, TUBBP5, TUBE1, TUBGCP2, TXNRD1, TYRO3, TYSND1, TYW3, U2AF2, UBE2G2, UBE2L6, UBE2Q1, UBE2Q2P1, UBE2T,
UBE3D, UBFD1, UBXN1, UCHL3, UCKL1, UGT1A5, UMODL1-AS1, UNC5CL, UNKL, UPK2, UQCC4, URI1, USB1, USF2, USH1G, USO1, USP15, USP2, USP22, USP42, UTP3, UTP6, VDR, VEGFA, VIP,
VIPAS39, VKORC1, VMO1, VNN1, VNN3P, VPS13D, VPS18, VPS35, VPS36, VPS37D, VPS4A, VSTM2B, VTA1, VTRNA1-1, VTRNA1-2, WARS1, WASF1, WDR18, WDR25, WDR38, WDR70, WDR73, WDR90, WFDC10A, WFDC9,
WNK1, WNT1, WNT11, WNT2B, WNT7A, WNT7B, WNT9A, WRAP53, WSCD2, XDH, XKR8, XKR9, XRCC5, XTBD1, XXYLT1, XYLB, YARS2, YBX2, YDJC, YOD1, YPEL2, YTHDF1, YTHDF2, ZAR1L, ZBBX,
ZBTB34, ZBTB39, ZBTB45, ZC3H10, ZCCHC4, ZCCHC9, ZDHHC8, ZDHHC8BP, ZFP36L2, ZFP42, ZFP91, ZFP91-CNTF, ZFYVE9, ZMYM2, ZMYND10, ZNF114, ZNF142, ZNF185, ZNF20, ZNF212, ZNF219, ZNF236, ZNF25, ZNF250, ZNF251,
ZNF268, ZNF274, ZNF282, ZNF3, ZNF319, ZNF34, ZNF354A, ZNF398, ZNF425, ZNF440, ZNF491, ZNF511, ZNF554, ZNF576, ZNF580, ZNF593, ZNF616, ZNF618, ZNF639, ZNF684, ZNF700, ZNF706, ZNF746, ZNF763, ZNF767P,
ZNF778, ZNF783, ZNF786, ZNF788P, ZNF821, ZNF833P, ZNF843, ZNHIT2, ZNRD2, ZNRF1, ZPBP, ZSCAN10, ZSCAN2, ZSCAN20, ZSWIM7, ZW10, ZYX

Gene list: CTCF_HCT116_hg19_2
